Organism: Danio rerio
Source: Gene Ontology annotations
Aspect: biological process
Evidence codes: IBA biological aspect of ancestor

Genes annotated directly (1):
- lrp1ab (low density lipoprotein receptor-related protein 1Ab): involved in, IBA

GO term: amyloid-beta clearance by cellular catabolic process
The process in which amyloid-beta is removed from extracellular brain regions by cell surface receptor-mediated endocytosis, followed by intracellular degradation.
Identifier: GO:0150094
Parent terms: is a catabolic process; is a amyloid-beta metabolic process; is a amyloid-beta clearance
